NCOA3 (nuclear receptor coactivator 3)
Homo sapiens, ChEA3 tissue library, breast

Content: genes co-expressed with the factor in samples of this tissue

Co-expressed genes (300):
APPBP2, TRIM37, USP32, RPS6KB1, HEATR6, MED13, PSMD6, HIPK1, PPM1D, TLK2, ZNF217, CSDE1, TUBD1, NRAS, SYTL2, BCAS3, BRIP1, INTS2, NRCAM, CLTC, SIKE1, PRMT6, CHD6, ATP9A, TRPM7,
ZNF572, NMD3, KRT18, DHX40, EPB41L5, SMARCD2, SPPL2A, DSCAM, BCAS2, MYO5C, AP4E1, SPTSSB, ZDHHC20, MREG, ADAMTS19, THOC7, CEP15, PARD6B, SULF2, SMG8, HMGN1, AP1G1, KDM5B, TOP2B, TRIQK,
FAM106DP, TBX2, SLC25A24, ZFP1, ARPP19, B3GALNT1, CCDC170, TPTE, SLC7A2, EIF4B, SKA2, RBAK, FTSJ3, ATMIN, DDX6, SLC38A1, SPOPL, RP11-382A20.3, SLC9A2, ATXN7, DCLRE1B, TBC1D30, LRRC37A16P, NELFCD, RAB22A,
PFDN4, GFRA1, HENMT1, DMXL2, RP5-1049G16.4, PRELID3B, ISOC1, CERS2, AP4B1, CDYL2, GABPB1, EEIG2, GAN, SACK1B, IREB2, MAPK6, BAGE2, TMEM64, CAND1, RAD51C, PRKAR1A, H3-3B, TBK1, GRHL2, PRICKLE2,
SIX4, FAM120AOS, SF3B3, UGDH, ZMYND11, COIL, PCDHA11, UBE4A, ZNF12, TSPYL1, RNF139, DCAF7, LMBR1, FREM2, GAPVD1, ZMYM2, GPD1L, KLHL36, SETDB1, SYTL5, NBN, HECTD1, PPM1E, INPP4B, RP3-382I10.7,
NOL11, TANC2, MTMR4, TRIM33, PPP1R15B, SMIM14, WWOX, ADRA2C, CCDC47, VAPB, KRT8, ZNF627, CHD8, ZFP62, ARHGAP12, GPHRB, GNA13, DTNA, VSIG10, DPY19L4, SKIC8, ASB7, CMTR2, PPP6R3, PCDHAC2,
ZSWIM5, DCPH1, VMP1, NSD1, SYT10, GID8, PHLPP2, LEO1, LPCAT1, DDX43, FBP1, CPNE3, ZNF75D, PLEKHF2, NDUFB8P2, NECAB1, ARID2, PPP1R3D, BAG5, DYNLL2, EMP2, TMEM150C, OSR2, ADGRG6, NBEA,
NUCKS1, CDH1, ZFP90, BRWD1, EPHA6, PLCB1, CUX1, DCTN5, ATAD2B, PSPC1, STYX, TMED8, TYW2, TMOD3, UBFD1, FUT9, CCDC83, ALG10, TDRKH, H3C6, BAMBI, HELZ, ANKRD18EP, RPE, ATXN7L3B,
ALDH5A1, CACNG4, CTCF, STRBP, RMND1, DICER1, SUMO3, RP11-15E18.5, SRSF1, ATG2B, PSMD12, NRBP1, TTF2, PCDHA7, BMP7, FLVCR2, ZNF443, RRM2B, IST1, PPM1H, VANGL1, RBM12B, ANXA9, ZNRF1, MB21D2,
USP10, ERCC6L2, RP11-146B14.1, ZNF687, SIN3A, SPICE1, ZBTB26, ZNF845, OTUD6B, GNA14, E2F6, PDE8A, ZNF510, MAP10, NOC2LP1, STX17, ZBTB6, DCP2, SYNJ2BP, CDC50B, BEND3P1, CCDC117, SGCG, EEF1A2, N4BP3,
ZEB2P1, TRAFD1, STX6, ABAT, SP3, VHL, RHOBTB3, LXN, H2AC10P, CCNT1, LRRC58, SCAF8, LNX2, OSGIN2, SLC44A1, SLC35A1, GRB2, TATDN1, MSX2, TMEM178B, GSKIP, SLC2A3P4, RMDN1, BRCA2, LIN7A,
NRIP1, ZNF138, COG3, SAMD15, ZNF287, TACO1, GTF2IP4, FOXA1, UBR5, DCDC2, TRMT2B, RP11-3K24.3, SOCS4, ZBED6, ADAT1, CSTF1, PCDHA6, KMT5B, PAWR, PCDHA13, MAP4K3, PLPPR5, SETD3, SP1, CXXC5
